# H3K4me1_G1E-ER4_mm9_1 (part 2 of 3)

Organism: Mus musculus (genes given as human orthologs)
Source: Harmonizome dataset ENCODE Histone Modification Site Profiles
Set type: histone modification site profile
Association: gene-histone modification site profile associations by modification of histone near gene in cell line
Measurement: histone DNA-binding by ChIP-seq

Genes, continued:
BLOC1S2, TRIM5, CFAP276, TEKT5, BCL7C, MRPL40, PALM2AKAP2, BRD7, SLC25A32, NUP42, PRICKLE3, MAST1, TYMS, NHERF2, RGS14, PRM3, WIF1, ACADL, TFIP11, ARAF, NFU1, EFNA3, GOSR1, GOLGA7, CCDC62,
MEGF10, TEX2, PCYOX1, MYBPHL, FRS3, ZNF664, MPHOSPH9, SLC16A5, CMTM5, VPS39, FBXO34, SPPL2A, BLTP3B, MMP11, POLE4, VAC14, RAD18, EIF5A, RHOF, UTP4, DDX24, NCKAP1L, NEK1, LIG3, GPD2,
PNPT1, UTS2R, C11orf24, PLAUR, NOVA2, B3GALT2, RNF180, ITGA8, FLT3LG, ZNF655, APH1B, PRDM2, USP9X, UBE2E1, MRPS22, BRME1, FNDC3A, ARHGAP17, AFG3L2, MCM4, RBPJL, ZDHHC18, SNX10, ETV4, SPATA2,
GPR62, TUBD1, EFS, MKRN2OS, GNL3L, TOB2, LYSMD1, OR2M3, KCNA4, NOTO, SLC4A7, CCR5, MIGA1, RAE1, JPT2, TRPV1, NOTCH3, S100A6, CNGB1, CPSF3, OGFRL1, CEP295NL, ST6GALNAC3, RFC5, S100PBP,
RNF11, BLTP3A, BCL10, ADCK5, H4C2, RASAL2, NCOA5, GDI1, COG3, MIR135B, DQX1, LOC102288414, CCSAP, YIPF6, NTMT1, TMEM119, ADAT2, LTF, MATN4, TRIP13, PEX1, IL17C, RTP3, PCF11, OSBPL8,
POT1, SSPN, FBXO24, GDF15, KLHL33, TMEM11, H3C1, TMEM8B, TIPE1, PDXDC1, PCLAF, FAM180A, CCNY, NPAS2, SHANK1, SNX6, KMT2A, NIPAL1, IRGQ, LURAP1, RMDN3, COA6, STUM, ELF2, SEPHS1,
CCER2, ZNF559-ZNF177, FBXL2, TMEM67, GNPDA1, RBM39, ALDH1L2, CAMKV, STX4, CNPPD1, IRAK1, CBLIF, MAP2K5, ORMDL3, SDR39U1, DNAJB8, TTC13, MAMSTR, H2BC26, XRCC4, TMEM256, GSAP, RPS6KA5, RNF111, DUSP13B,
DNTTIP1, BBS10, ABCA17P, GPR45, PCK2, C10orf62, FARSB, DIO2, PLEK2, CAMLG, ORAI3, EFEMP2, SMARCC2, GJB1, ADPRM, CD34, PRPF38B, PTX4, TRAPPC9, ATXN7, CD164, SNCG, NPPB, COMMD6, FAM161B,
CLPX, BLTP2, DORIP1, CEP135, KCNJ9, DDX3X, NRSN2, KMT2E, ELAC2, PRKAR1A, ACTMAP, C8G, C7orf25, IL6, NACC1, CEP126, FRMD6, PHF12, CWF19L1, ELANE, MTHFD2L, ACSM1, WDFY2, KHDC4, PDHA1,
AP1M2, CMTM1, RPS12, LRRC71, RCBTB1, TMEM192, MIR17HG, AMZ2, BSPRY, QTGAL, TRIM54, MED11, SPINT1, SRP68, PIK3R6, HUS1B, MIR25, RPL7L1, SACK1H, CDKL2, LOC100505767, TDP1, RSPH3, CWC15, ZNF281,
BEST2, CYTH1, LTBP3, NAA10, SLC25A2, SHF, KDM2B, GATA3, CHD3, ST7L, MMAA, SNRPG, ACY3, MTHFS, TSLP, HDAC1, ZFP69, SLC39A5, LSM11, POMGNT1, PCIF1, TRAPPC8, TRMT6, TRAPPC2L, CAMSAP3,
ZNF830, OPN3, SPC25, IGDCC4, ZBTB40, RAB27B, LRFN1, VRK2, SOX8, STIL, GK5, SPATA21, RWDD3, COQ4, PIK3C2B, WDPCP, ERCC1, KIAA0825, SPATA45, RANBP2, BRMS1L, B3GALT4, PLA2G3, DCLRE1B, CD74,
SPTAN1, PRPSAP2, EEA1, COX15, LOC102723903, CCDC88A, SNRNP27, TRAFD1, LSP1, HIGD1C, ZYG11B, ZNF726, IFNAR2, NRL, PSMB5, MIR450B, LOC81691, RARS1, NDFIP2, CXCL10, ZFAT, MIR125A, LRRC39, COPS6, WASHC5,
E2F3, GSTM4, H2BC27P, PLAT, PODXL2, IL33R, SLC17A5, ANAPC7, PAQR9, MUC13, DPH2, PRPF8, PDK2, MAOA, NTHL1, TSC1, MDC1, RPAP1, RRN3, PA2G4, FAM124B, CCDC27, BAIAP2, TIGAR, YWHAB,
TCEAL9, RNF103, UBL7, RPS4X, SNORA31, INTS14, TTC7A, MAFA, FDX1, RCCD1, MYLK2, ANAPC5, PANK3, ATP6V0A2, ZSCAN20, RNF43, CALM3, NDUFAF4, CBX1, RNASE1, MICU3, PSMD2, CALM1, L2HGDH, CCNYL1,
PPP2CA, TMEM135, C1D, H4C9, CLEC3B, PLBD2, CCDC174, LPIN3, ASAH2, C17orf75, ELAC1, ZNF407, PPP1R3F, UCP1, UBXN2A, SOX12, ARHGAP11A, DERA, COXFA4L2, TM2D1, FIP1L1, BCAS2, BAIAP3, DNAJB7, PSMA3,
ETAA1, USP11, PDGFRL, ABHD11, SRP9, CST7, SERPINF1, KBTBD13, SLC16A11, HSD11B2, H2BC11, NPC1, ZMYND15, RECK, RUFY4, THRSP, AEN, CC2D1A, ZC3H15, SPACA4, FAM220A, GRK2, ZNF445, TMC2, BLZF1,
CSMD3, SREK1, SPZ1, EPN2, GDPD1, LITAF, BMP8A, ACTG2, TPRG1L, SPIRE2, DBNDD2, CSNK1G3, CIB2, PCBP1, ERG, APOA5, GBP7, ZNF408, AACS, CYP2B6, SLC7A11, GRAMD1A, RHO, LRP2, LTA4H,
IGIP, ECD, NPDC1, BIVM, LMOD1, ROBO3, RLN1, PRSS33, PAOX, RRS1, PHF20L1, USP36, HAP1, SFN, CUL4B, MGST3, PROS1, MTHFSD, ZC2HC1C, PPP2R2A, DIXDC1, ADD3, COL14A1, ARMCX1, SEPTIN10,
DTNBP1, ZFAND2A, ELP2, USP8, PSMB8, ATG14, PUS1, TRIM40, ANKRD13B, LAT2, PSD4, TFB1M, PYCR1, KCNK7, ERI2, GDF5, KCNMB1, DESI2, PSEN2, ZFP90, ZNF189, HYLS1, OMP, IDH1, CFAP20,
RTBDN, POLE2, DMRTC2, RPF1, BLMH, FBXO16, ZNF341, CD59, ATP5PO, LYZ, P2RY6, STING1, ASH2L, TMEM171, SNHG8, VWA5A, RIOK1, RIT1, WDR5B, DCTN1, PRPF3, SOS1, NUS1, NOL11, ZFP82,
DOP1B, ARPC3, STRIP2, SPAG9, CFAP210, NICN1, CNOT7, NUP188, FOXD2, NXPE3, ZNF280B, ARF6, DCAKD, VPS33A, TMEM182, ABCE1, FSD2, MIR27B, PRKRA, SLX4IP, SLU7, EFR3A, FMC1, ALPK3, ZBTB8A,
HNRNPR, CUL9, MATK, LPAR2, JKAMP, SEC14L5, BMF, KLF6, SLC30A7, AP4E1, IGFBP6, NXNL1, NSA2, AGAP3, C11orf91, PHF3, CNBD2, MCPH1, TRMT61B, PNO1, GARRE1, ZBTB8B, ITIH1, MIB2, ZNF316,
CACNA1F, PSMB11, MACF1, OR5K2, TENT5A, KRTCAP2, GSTM3, MOCS2, DNAJC18, TMEM131L, CGREF1, TOX4, SAMSN1, HCRT, ZNF276, VRK3, FLT4, GSTA5, SELENOM, CARS1, SMAD5, DXO, BANF2, KIF15, FAM186B,
NXN, SLC38A9, NIBAN1, RBBP8, OTOP2, SSR1, RAG1, CFAP418, DTD1, NCOA2, NDRG2, VCAN, ABCC5, RER1, GARIN2, FAM222A, CHPT1, SLC38A2, EIF4E, NUFIP2, DNAH8, FHIP2B, GFPT2, ANO9, SUV39H2,
ISLR2, GLA, USH1G, RHEB, DNAAF1, MTCH2, SENP2, ZC3H14, NOD1, ARB2A, DNAJC19, ADAP1, MSH2, ASCL4, QTRT1, VAPA, SF1, USP46, SLC13A2, JADE2, PRKAR2B, WDR20, SLC27A6, GDF1, TMEM38A,
TNPO1, TTC9B, BTN2A2, PLEKHB1, ADI1, GTF2H4, TEK, SNF8, ZNF791, ABCD1, ZSCAN22, MID1IP1, HSPH1, TMA16, CTXN1, GPR37L1, SH2D4B, WLS, DTX1, FBXO10, REEP5, HYAL3, FICD, RBPMS2, ACSF2,
F13B, RCE1, ARPP19, KCMF1, ZNF846, XPO1, TASOR, RANBP17, CALHM6, INVS, ANXA5, TNFSF14, SHISA7, KAT8, RAD51C, GDPD5, FAM241B, MYBPC3, ZFP30, MIR330, ZC3H18, MYLK3, RPL15, BTNL2, DNASE1L2,
DKKL1, DDX25, RIC8B, PET100, RORC, CERS3, DENND5A, SLFN14, KYAT1, FARP2, SEZ6L2, NFXL1, RALGPS2, SAMD4B, TMEM268, GFRA4, HMGB1, WNT1, SNAPC1, ITFG1, PABPN1L, TIPARP, MTHFD1L, ARL3, USP38,
TFCP2, MIER3, BOLA2, PRR14, TSPAN1, ZNF319, TRMT5, LRIG2, SPSB2, RBFOX2, ITIH5, SOCS6, TMEM217, NEIL2, ITGB4, GAB3, KLF11, BCL2L11, PLEKHM3, PLD6, HIGD2A, TMEM209, MYL4, NRIP1, ARSK,
PRDX3, MTCL3, CHAC2, MVB12B, DYNLT1, JUNB, ERLIN2, C4orf33, C1orf174, HJV, TBC1D14, DPH3, FKBP11, EFL1, POLDIP2, TAP1, HNRNPC, CALHM1, HPRT1, FAM151A, VPS18, DDX59, IDH3A, CLIP2, URB1,
FMR1, C16orf46, PRPF6, ANKRD37, ZCCHC4, ACTR8, CDHR2, RADX, ITIH3, DDX10, SLC71A2, STK35, KLF2, CDCA5, CASP8AP2, CEP55, MYG1, WARS2, AMACR, HAPLN3, ERCC5, RGS1, SRCIN1, VDAC1, ERCC6,
NDUFB4, ALG6, RASA4, NME7, HELB, NR6A1, TYW2, TYW3, ZNF274, TUFT1, DLL1, PTPRH, MRPS15, GAL3ST3, COA3, NNT, SAMTOR, GEMIN6, SRXN1, COX7A2, SLC7A4, RAP2B, GINS3, PDE8B, ATG7,
NUDT4, ATPAF1, COX10, KIAA1191, CSNK1G1, ENTPD2, SLC9A1, CNTD1, PTGER3, CHCHD2, CADM4, ASAP3, MIR191, TLCD4, MEPCE, RPLP0, SF3A3, ATG16L1, TARM1, TTC4, FAM228A, GABBR1, MRPL1, BICDL2, EXOSC10,
C11orf42, ZFYVE27, PRKD2, SPATA18, SIVA1, FAM221A, FAM199X, MSMB, GRIFIN, PRDX5, FYRD1, TIMP1, GHRH, FUT7, RPL34, SNORD49B, ZNF644, LXN, ONECUT3, TEX35, RIPPLY1, ACP2, CHEK1, MRPS12, BECN1,
HVCN1, HDIP1, DNMT1, PDE6B, NMT2, MIR424, H2BC13, ERICH1, SNORD93, ING4, WARS1, JPH4, ADAM33, CMC1, PER2, SLC25A39, DNAJB5, WNT11, DHX30, GARS1, NECAP2, SNX31, URB2, PODN, COMMD10,
TCEAL8, ACP7, HRH3, POU2F3, PIGF, CLIC3, RLN3, KLHL24, CFC1, SLC10A5, MED27, CCPG1, SLC67A1, PSMB2, POLR3H, ZDHHC19, RUSC2, STN1, SGK1, C1GALT1, STX1B, ETFRF1, DBNL, ZNF7, RDH12,
TACO1, SENP1, TRIM66, DENND2C, PDIA5, POLR3F, REPS2, CST9, NOM1, IKZF5, POLR1HASP, ZCWPW1, SPEF1, GABARAP, MCTP1, ALG10B, NCEH1, CNR2, H1-8, CALR, TNP1, PXK, HSPB3, ZNF12, CNPY4,
ATRX, SDC3, PCDH12, HTT, LYSMD4, KIF23, PPM1J, SLC4A1, SET, PPP2R5D, BRD1, ENTPD6, PHKA1, BSND, ZNF627, LUC7L, SLC9A8, THUMPD1, BZW2, NAA40, NR2C2, NUP153, SIMC1, FOXA1, PEX2,
MBLAC1, MTFMT, ZSCAN21, TBP, ATF4, SYNC, NMRAL1, PPP4R3A, PDE1B, CABIN1, SRSF9, IFI30, KCNK5, UTP25, AGK, AP1S3, ASB5, CRIPTO, RBCK1, NWD1, ZSWIM3, ARHGEF18, TRAIP, BIN1, ZNF275,
AKIRIN2, ZNF266, MAP2K7, ZNF511, OR13J1, CSNK2A2, NID1, PRRT4, PNPLA1, RBBP6, STAP1, PHAF1, ORC3, ERP29, IQCK, DRAXIN, GBP2, ATP2C1, HPDL, ZNG1A, NDUFV2, ATP13A3, NAA38, ANGEL2, SLC25A17,
COIL, RPL22L1, GPN3, MT3, RIC1, MLLT3, TLL2, SLC2A6, RPP14, MKLN1, PSTK, CENPP, ZBTB14, CDC16, SEPHS2, POGLUT1, NUP50, CORO6, EPB41L5, EIF2D, OSGIN2, AMPH, DNMT3B, ZNF382, EXT2,
FAM241A, CCDC127, CPPED1, RNF38, STAU2, PECR, USP47, ACP5, PPY, NCOR1, SMC1A, ARVCF, H2AC14, CFAP119, SNX8, SRP72, GSTCD, CLCN5, MXD1, GCFC2, SYT3, H3C3, NOB1, LGALS3BP, DAO,
NPL, TMEM214, LCA5, OPRL1, SMAD4, ASPDH, HCAR1, GRAMD2A, FNIP1, ADAMTSL1, SPTB, LSM6, TRPV3, BAZ1B, KASH5, WDR90, SRPRB, UBOX5, PPDPF, NFATC2IP, STARD4, SSMEM1, NME1, CFAP74, BCAP31,
TCF15, GAR1, PITPNB, PLVAP, ANAPC16, ZNF358, FANCA, NFKBIA, LRP1, NF2, LINGO3, ZEB1, DOK3, PCDHB18P, SERPIND1, IFT56, TRIM37, ATXN7L1, CD163L1, MIMS1, KCND1, RANBP9, EFNB3, ZBTB6, CARD6,
NSUN5, CEP290, TCTN3, METTL1, GPN1, RALA, PLCXD1, HSD17B8, XRCC2, TM4SF5, FLYWCH1, THSD4, LRRN4CL, CYTH4, RELL1, OSBPL2, FGF22, IFT43, WSB1, CCP110, PTDSS1, SERPINB6, TOR3A, HYAL2, CD180,
ZBTB4, RFESD, GFM1, ATP5IF1, KIF7, TMEM41A, FXYD7, API5, PEG3, FA2H, WDR27, LRP12, PCMT1, NEUROG2, DEXI, RAMP2, PBX4, MED19, MAT2A, RIPK1, CTDSP2, ANKRD33B, CEP295, CENPV, SDCBP2,
ZNF202, PCGF3, HORMAD1, SARNP, CDC14A, FGF7, SPA17, EXOC7, WNT6, TMEM37, TMEM184A, IQGAP3, HAUS4, SLC12A8, ARK2N, ARMCX5, DRG2, NEB, N4BP3, OIP5, MBTD1, CAPN10, GRAP2, GP1BA, MYO3B,
TCF7L2, CIAO2B, ZNF438, ZNF2, C20orf173, COPS9, MIB1, SEC24B, LPXN, PHTF1, MMACHC, SARS2, XYLB, XRN1, POU2F2, NDUFA9, PCDHB16, SGSM2, PIANP, TNXB, RAP2A, BTBD7, TIGD4, TGFB3, UPRT,
CCDC25, APOBEC1, ESRRA, NIPSNAP1, CATSPER4, IGFBP4, IMMP1L, ELOA, EFNA1, SAP25, S1PR1, ASF1A, PLD4, NCF2, CHRNA5, PRR13, TPRKB, MPC2, NUBPL, NDOR1, MGST2, AIFM1, LGALS12, HNRNPDL, TSR2,
KCTD5, GDE1, REEP2, ADSS2, PLA2G6, DDX19A, FABP9, IPO5, R3HDM2, ALDH2, CRADD, TRIM24, MRS2, ERN2, ELL3, MIR24-1, NOLC1, RPS20, ODF2, VKORC1L1, MINDY1, AGBL2, GPR179, ZBTB46, PURA,
IQCH, TMEM223, CMBL, TMEM138, FXYD5, UBE4A, CCDC28A, KCNQ4, ANXA6, TADA2A, PNN, MIR338, KCTD21, SHQ1, SMC3, KIZ, CYP4X1, GLIPR1, C5orf15, BATF2, LRCOL1, DMTN, ENHO, PAIP2B, TMEM43,
SLF1, TMPRSS4, COX11, CRISP2, SNORD15A, MIPOL1, PTGES2, FTO, BGLAP, NEK7, PARN, UBN2, ALDH3A2, FFAR4, WDFY1, SLC25A21, SRSF3, CSPG5, OTUD7B, PDK3, PRR19, NINJ1, PATL2, ANGPTL7, RABL2A,
SLC39A7, COG6, GSTM2, IDI1, CLCA2, LPAR6, RRAGD, LOC646862, OAT, RBM17, SCML2, SNX27, MGARP, LRRC8A, DHX57, UQCC4, UTP14C, SASS6, WDR5, HK3, MAEA, MMP19, UBE2N, COQ6, RPN1,
MAGED1, DYNC2I1, CDK17, TMEM82, COXFA4L3, MAP2K1, CLEC4D, PARP6, SPNS1, ADGRG7, RPS6KA4, EIF4EBP3, RAB11B, ATP6AP2, RAMAC, ADAM15, PIP4K2B, KCNE2, COPB2, SMARCA5, ABHD13, OR10X1, BMAL1, UGDH, FOXJ1,
TJAP1, PSMB7, OR2T4, LYPD8, LYRM1, ABCD3, CALCA, RGS18, XPO7, SUMF2, BAZ2B, GVINP1, CLTB, PLEKHA8, SLC31A2, OR5AU1, DRC4, CCDC112, TBL1X, NAPSA, PCM1, PPM1F, VCL, GRPEL2, HSD17B7,
ART1, PRSS36, CWC27, MIRLET7E, CLASP2, FAM174A, FAM169BP, YWHAG, RCSD1, ZBTB37, TMEM230, REC114, MRPS11, PACRGL, CUL5, RGCC, XPR1, MTARC2, LGI1, COMMD2, SLC27A5, CHIC2, TANGO6, FHIP1B, ATR,
YEATS2, MYBL1, BIN3, RITA1, CDCP1, CRB1, ZMYM3, HCST, CDK8, TP53I13, RUNDC1, ZNF761, PGLYRP1, TNS1, ITGA4, PIK3CD, CDH10, CPLANE2, EVI5L, PAIP2, CRELD2, AQP7, ESPL1, PRSS45P, PLEKHO1,
MRPL44, GZMB, FAIM, MIR199B, GMNN, MTO1, THBS3, UQCC1, UCMA, EHMT1, FOLR1, MS4A2, TRIM46, DPY19L3, EXT1, RNF146, SCLT1, PPP2CB, TEX26, ZDHHC23, ASCC1, ANKRD35, YIPF5, AARSD1, FOXP4,
SGK2, HAGHL, BUB1B, PDE2A, ARL6IP6, SLC35E3, ENO4, RXRG, RBM33, LZIC, ZCCHC10, AIMP1, AURKAIP1, TMEM62, GTF2A1, EDC4, TPGS1, SLC23A2, ACAD9, NFATC4, SCRN1, RABEP2, FBXL15, TERB2, GOLPH3L,
FNTA, TNNT3, TPCN2, HES1, UFSP2, LCMT1, CA12, PSME3, LIN9, NTN4, XXYLT1, GUCY1B2, LBR, BTNL10P, ZFHX4, NPFFR1, MASP2, SAR1A, SLC37A3, ALKBH5, NUDC, RETREG2, MIR193B, CYB5R3, NOL9,
MLH3, ITGA10, NGDN, PLA2G15, ARHGAP25, PARP11, RASAL1, ZNF608, EXOSC1, PPM1B, CHIT1, CTDP1, CFAP45, SPMAP1, PGAP2, CENPF, DONSON, DUSP26, TAS1R2, C11orf71, NSF, FAAP24, PSMD5, RCHY1, FAM8A1,
SCFD2, CLEC2L, RNF157, GATA5, ERLIN1, ZBTB32, EXOC8, MTIF2, POLR1G, PALS2, METTL21C, PRELID3A, SQOR, MAPK9, SYCN, TNIP3, PPP1R3C, CMSS1, MED24, TESMIN, ARRDC3, SH3BP5L, RPL17, PHF11, CPT1B,
SETX, MNS1, PRDX1, DENND1A, SNORD53, COL4A4, IFT172, RP9, RERE, STIMATE, PTCD1, SLC4A1AP, SNORD83B, TRAF1, TLCD5, PIH1D2, F8, ZNF473, METAP1, TRPM7, ZKSCAN4, METTL15, PDLIM2, PGLYRP2, DDIT3,
NUDT5, SERPINB9, SLC5A6, ARL6IP1, COX14, LRRC42, TIMCC, ANKRD9, LTA, FAM187B, CALHM2, LETMD1, RWDD2A, RPGR, EME2, TREH, PTK6, MRPS9, SEC13, OR2B11, NCAPG2, SPRYD4, ZNF800, BCDIN3D, TP53INP2,
PDE11A, UBTD1, KIAA0753, DCBLD2, CCDC191, COMMD1, LYPD4, OPLAH, BPNT2, ZRSR2P1, DCDC2B, DPY30, PCDHGB1, OGDHL, POLR3K, TMED5, WRAP73, ERCC6L, POLRMT, DCAF4, IQCB1, TMOD3, ZNF471, VOPP1, JMJD4,
EEF1A1, ACTL9, EXD1, NEU3, LIG1, GBE1, TBC1D32, SRR, PELI3, LPCAT3, CFP, HERC6, SRSF7, MON2, TNFAIP8, BCAM, PPP3CB, REV3L, AP3M2, LIX1, TNKS, FHL3, PLIN5, MIR29A, AMH,
C5AR1, CBR1, MIR340, IL20RB, ESCO1, MCM3, PCP4L1, TMEM44, CCDC158, ATL2, MISP, HEXA, PTBP2, CLDN9, KAT6B, MEIS1, DYNC1H1, NUMB, MIR192, UNC5CL, EYA3, SIGLEC10, TEPSIN, MTMR9, ITGA11,
PCSK7, RYR1, WDR77, SLC22A5, DHRS11, ZNF324, SNRPE, CNN2, OXNAD1, CHST1, BAMBI, TMEM203, MMEL1, CYS1, PGM2L1, MAP4K1, CAMTA2, EHBP1, GAS2L2, GPR155, ZBTB7A, CDC123, SLC66A1, HS1BP3, CRYAB,
GLB1L2, ABHD14B, PKNOX1, TAGLN2, TOM1, CNEP1R1, KPNA7, RPAIN, POC5, PHF8, OR2C1, RPAP3, GPR160, CILP, TIGIT, UTP18, GINS4, ADORA2B, SHKBP1, IL1RAP, PCGF1, PDHB, OR4D11, SUB1, SLC25A45,
GUF1, NUFIP1, STK38, GEMIN5, E2F6, HBP1, AFG3L1P, MTR, SORT1, BTD, UROD, EIF1, LLGL1, EXOSC3, TBK1, ASF1B, NLRP3, MILR1, NEURL1B, BTG4, ATF7, IKBKG, MTRFR, MMGT1, NOCT,
CEP131, GPX4, UBA2, GTF3C1, TEKT4, RTN4IP1, EZH2, CCDC142, GORAB, METRN, NAGPA, SEC63, TRPC4AP, SYT5, SH2D3C, CDIP1, USP24, RUSC1, LYPLA2, CDK20, MXRA7, FER1L4, PSMC1, TMEM68, UTP14A,
MIR9-1, SNORD47, S100Z, MIS18A, KLHL9, DKK4, TFAP4, CTSE, ITPR1, KMT5A, SPTSSA, BBS9, ADAM1B, WASF1, FGF21, COL5A1, MRPL19, CNIH4, XCL1, PSMG4, JAK2, PRKAG3, ABHD4, UBE2O, PIWIL2,
PICK1, UFM1, RNF224, INHBE, ARCN1, ATF7IP, CARS2, USB1, H1-4, MTFP1, UQCC6, SUPV3L1, USP12, AP4B1, ATP6V1B2, KLHDC2, RAB5C, MSL2, ALDOA, BLCAP, STOML3, MRPL23, PPM1N, ARMC6, UBE2D3,
CARD19, HOMER3, RHOT2, ADAM8, LRRC75A, SFT2D1, PIKFYVE, ARL14EPL, RPS24, GRIK5, PRSS44P, MAN2B2, HECA, CSRNP1, RPS6KL1, ZNF3, PIGR, AP3B2, XAB2, TMTC4, BMAL2, OSM, SRL, MIPEP, PITHD1,
CAPN6, NOP14, CACNG1, MBD6, SERPINH1, GPR39, MIP, KRT222, BMERB1, TLDC2, DRC3, IK, GPR150, FZD5, EGLN1, ZNF180, CDKL4, MNAT1, SUDS3, TM2D3, CC2D1B, GPRASP3, ACTL10, BUB1, CRTC2,
ZNF605, RPS21, SLC7A7, OR52D1, LANCL3, PDIA4, SLC9B2, PANX3, PCDH1, GNA12, DNM3, PTS, DRC10, TAS2R41, SNURF, C1orf52, MRC2, DUSP16, SERHL, UBL4A, MOGS, CASP8, PPP4R3B, SYT12, SMYD3,
MARK3, RAB24, CFAP70, EIF2B2, TPSG1, ZNF175, OXSR1, TENT5C, C12orf71, EIF2AK4, RBPMS, TMEM190, SH3GLB1, KCNMB3, NLRX1, TSC22D3, CLDN11, NEMF, NPTN, CDK14, IFT27, ALG13, NENF, STAMBP, TSPAN31,
HAUS1, TSLIG3A, PUSL1, PPARA, THEM4, COXFA4, NIF3L1, KLHDC10, MAPK14, IL20RA, TMEM218, APPL1, POLR2M, TNIP2, TRAF6, CCNT1, PKD1L2, IL21R, TAF1C, ANP32A, WDR75, DEPDC5, HSPA2, APBA3, NUSAP1,
IER2, CD320, ATM, FADS1, IFT22, SRSF1, RNF207, C1orf74, ABHD8, LOC728392, AASDH, TPMT, PHF19, DNM1L, MAP3K2, DHX38, EMP3, TXNDC17, SLC10A4, RILPL1, ITGB5, IFT57, HLA-DOB, PRPF19, SMCO2,
MIR5100, DSCC1, PPP1R12B, CENPM, PCYOX1L, INPP1, RPS19, METTL17, NAA20, GABARAPL1, POMT1, SPRY1, NR0B2, MIR188, VEZT, PKD2L1, XKR9, KANK2, AJUBA, SBK2, OTUD6B, NAMPT, MARCKSL1, VPS37D, THPO,
PNISR, FAM227A, P3H1, UFD1, CNTF, MICU2, DPP7, DHX15, PCDHGA1, HELLS, ZFAND6, FAM131B, FCER1A, ANKS3, SKAP2, THOC5, B9D1, CARD14, MFSD2A, NCAM2, FBXO21, CDCA7, CLYBL, TRIP4, IARS2,
MIR183, STK38L, WWOX, SLFN5, SNORD22, IDH2, TGM4, LTK, IFTAP, DCAF10, PLEKHG3, HADH, SIT1, ATXN7L2, KMT5B, STAC3, C1orf198, LCLAT1, TOMM20L, RNF20, MPV17, SNRNP48, ZMPSTE24, TMEM167A, MCCC2,
MIR181C, ALPI, WAC, CCDC120, TMEM53, CHMP5, PPP1R3E, INTS3, BLVRA, TSG101, BOD1L1, RFX3, CCDC181, TKFC, LRRC40, SNU13, STX11, USP25, NADSYN1, CAMK2N2, METTL18, TSTD2, CRYAA, ZNF740, TSN,
PRIM2, RHOA, ANLN, SLC35F5, FLT3, MIR200C, MYADML2, NUP85, SFXN5, GRIPAP1, POFUT4, JUND, SKIC2, SIGLEC9, GGTA1P, ZBTB17, DET1, RESF1, FER, BRAT1, ANKRD34A, NUP155, SNORA26, UNC13D, C2orf42,
LAMC1, LGALS3, TEX30, RAB2A, MAPK1, QTMAN, JAML, SMTNL1, STRN, FTCD, LRP11, S100A13, LAT, ORAI2, EMC3, PLSCR5, PLD3, RBM48, ZFP14, MUSTN1, SNX29, TRIM72, C2CD2, WDSUB1, WASHC3,
CALY, DUSP9, JCAD, EFNA4, CD2AP, C19orf53, TEKTIP1, CYB5D1, IGBP1, PRDX4, SFTPB, FAM221B, GPR171, INTS11, PUS3, DPPA4, C18ORF21, TMX3, SLC39A13, COA4, PFN3, FGD2, SLC26A6, CDC42EP5, CENPC,
RPA3, UGT1A5, LARS2, SMAD6, CMPK1, UNC45A, FGF18, HSD17B12, HLA-E, NUP43, DUSP12, DNAJC8, ACKR1, SUSD6, MXRA8, PGS1, TNNC2, IKBIP, LEMD2, TMEM263, ATP6V0B, METTL4, MAIP1, TMEM243, TIMMDC1,
TOP1, CACUL1, HCFC2, ATP5ME, SRMS, SCARNA10, FAM151B, DERL3, LCN2, DGAT2, SRP19, VAMP4, RUNDC3A, IZUMO1, SPATS1, PER3, MND1, GCAT, SPRING1, TXNL4B, GP9, AATF, ACER1, PDCD2L, DCAF12,
DYNC1LI2, TNFSF12, PEMT, MECP2, FKTN, ZNF93, KIF18A, AP3B1, EXOG, AP5B1, MRAS, SH3BP5, KDR, FPGT, GGT6, CAST, FAM120B, ASIC1, RABGGTA, RNF145, MCMDC2, MSANTD2, PECAM1, GZF1, MCAT,
WDR48, KCNJ8, DNAAF2, CD226, TMEM69, SLC2A4, G3BP1, RAN, TMEM41B, FAM174B, HERPUD2, FNDC5, CELA3A, RBBP9, SPRYD7, DIP2A, SEMA4A, DDX18, PABPC1L, TMEM185B, RPS14, DBI, TMEM126B, RBM8A, ATIC,
LDHAL6B, RGS2, HAUS6, MAPK8IP3, MFAP5, HAT1, QTRT2, ACACA, TRUB2, ATXN1L, NT5DC1, ABHD12B, GOLT1A, NAV1, PIWIL4, SEC61A2, IGLL1, SSR2, ITSN1, PACC1, NOL3, TRIQK, THOC7, SEC23B, CRNKL1,
FLNA, SLC19A1, NUPR2, PRKX, GCA, NHLRC4, SLC10A7, CIMAP2, TTF2, CENPE, XRCC5, CENPK, TMPO, CIAO3, RPL23A, KIF18B, ARMCX2, USP40, HSDL2, CENPO, DLG5, PTGR2, CCDC182, RWDD1, PDSS1,
MED6, RPS8, AZI2, AP1G2, P3H4, ACSL1, LPAR5, TCEAL1, ADGRV1, DHRS7, SBF1, C11orf58, WDR13, PTPN2, SNX14, PPTC7, PAQR8, PHF20, AMIGO3, SMIM12, NET1, CYP1A1, SNORA69, HMGN1, EMC7,
BEX3, ZNF707, RAB44, ATP2A2, MCM8, UAP1, WDR54, ANKMY2, HACL1, OMA1, DNAAF5, NOP16, CCNI, SIX4, CDC25C, INPP5B, MBNL3, COL9A2, MSLN, MRM3, SPATA7, HDAC3, OR2AG2, TAF7, MSANTD4,
SKP1, MRPS35, SUPT7L, TMEM71, STMN1, KDM5A, LRRN4, EOGT, BEND3, NXPE2, CBY1, CST3, ITPA, ZNF263, CLN3, UNC93B1, EFCAB5, USP42, SCGB1A1, H1-5, GPX1, KIFC3, P4HA3, GNMT, SH3RF1,
PYURF, C2orf76, ACOX3, M6PR, SIK1, C16orf89, STARD7, MYH9, USP45, MATN3, LIX1L, RAB7B, PEA15, SSC4D, SECTM1, PHKG1, LCA5L, ORC5, MC2R, TAPBPL, FOLR2, PHIP, NR4A2, MMP24, GGT5,
ORMDL2, RIBC1, IL17D, MADCAM1, SLC1A3, ALDOC, VAPB, CINP, DNAJB9, ANKRD13A, SHCBP1, ATRAID, TCF20, MIXL1, DYNLT5, PI4KA, PCBP4, PI4K2A, IZUMO2, CA5A, EPHA1, NKAP, TIMM17B, DZIP1, TFE3,
TM9SF1, SAP130, PRR18, TMX2, TGM1, DOCK2, FFAR1, CLCA4, ARHGEF4, ACRBP, FBXO32, RFLNB, RBM10, FYTTD1, KRTAP10-10, GORASP2, RBSN, PARP14, CPQ, HBE1, MED16, NXPH4, TMT1A, DCTN4, PAQR3,
TMEM109, MREG, TMEM64, ZNF76, KRTAP10-4, AGR2, GRXCR2, C7orf57, C8orf33, GMDS, MLLT10, ABHD14A, NUP35, THAP1, PMEL, NBAS, OMG, SEPTIN4, BLTP1, L3MBTL2, CCDC38, IMP3, FAM193A, SMARCAL1, CHMP3,
FBXO47, PTMS, GPS2, CDC50A, PHYH, CYSLTR2, OSMR, ISCU, NEU4, PINX1, NXT1, OCIAD2, C11orf97, PTEN, TDG, EPOR, SNORA16A, AP3D1, FBXL17, NR1D1, MARF1, C17orf100, NDUFA2, SLC14A1, UBE2A,
CPSF4, KLHL10, RMRP, FIG4, COQ10B, IFITM1, ST8SIA4, PLXDC1, SPATA4, ICAM5, DCAF15, CD68, SFT2D3, TPD52L2, ERICH6, KIF9, LMTK3, ANGPT1, VTA1, STXBP1, DNAH1, HACL2, MMP21, RAPSN, HCN2,
SELPLG, MZT2A, RBMXL1, CHID1, MRPS14, MCEMP1, LRRC28, OR52A1, TBC1D5, CIAPIN1, POLD3, RFK, OBI1, ERCC8, MIR219A2, HHEX, XRCC1, PAQR6, KLHL27, TLR6, LSM1, RFT1, TMEM161B, DTX3L, UBE2G2,
RASL11A, GFPT1, TTC24, HAS1, NAGK, CDCP2, SFPQ, CLDN19, SUSD1, PRRT3, WBP2NL, SNX21, CD276, H2BC12, IFITM3, MIER1, MIR15B, KICS2, FCGR2A, CLEC6A, TRIM13, VPS4B, COQ7, EBI3, ERGIC1,
SMCO3, KREMEN2, RAB11A, FCHSD2, ZMYM2, DPP3, EBAG9, ADORA1, HECW1, SLC2A7, MTUS1, RAB3B, RFXANK, DHX35, NEK4, KATNAL2, FHL1, SLC26A1, NR3C2, QSER1, VPS35L, CAMSAP2, NAE1, CSTF2T, DNAJC5G
